Organism: Homo sapiens
Source: Enrichr
Each entry lists genes mapped to variants associated with a trait.

ARK2N, TMPRSS6, TCF7L2, CASR, ABO, SLCO1B1 (CLINICAL LABORATORY MEASUREMENTS)
SLC24A4, IRF4, KITLG, TPCN2, MC1R, OCA2, HERC2 (BROWN VS. NON-BROWN HAIR COLOR)
CTIF, ACAA2, MYO5B, LIPG, ANGPTL4, SKA1, SYS1, MAPK4 (PHOSPHOLIPID LEVELS IN LARGE HDL)
CTIF, ACAA2, MYO5B, LIPG, SKA1, SYS1, MAPK4 (LARGE HDL PARTICLE CONCENTRATION)
YES1, IL12RB1, UPK3A, ZBTB38, SLC6A11, EMX2, DGKH (PULMONARY FUNCTION IN ASTHMATICS)
CARTPT, BCL11A, TAS2R1, SPRED1, NCKAP5, PTPA, CRAT (HYPERSOMNIA (HLA-DQB1 06:02 NEG))
MPP7, VSNL1, RIMBP2, SLC2A9, BIN1, APOE (PSYCHOSIS AND ALZHEIMERS DISEASE)
TOX2, C1QTNF7, ERCC4, PDE10A, SELPLG (CONDUCT DISORDER (SYMPTOM COUNT))
CYP24A1, CLDN14, RSPH14, CASR, SLC34A1, RGS14 (SERUM PARATHYROID HORMONE LEVELS)
ADRA2A, SLC6A1, IGSF9B, MIPOL1, ZNF578 (LONGITUDINAL ALCOHOL CONSUMPTION)
GK2, MAGEC1, FST, GABRG3, PRPSAP1 (HIGH-GRADE SEROUS OVARIAN CANCER)
CLPTM1L, MICA, HLA-B, HLA-DQB1, PAX8, HLA-DQA1 (CERVICAL INTRAEPITHELIAL NEOPLASIA GRADE 3 AND INVASIVE CERVICAL CANCER)
TRAF6, MGAT4A, YDJC, PRR5L, DGKQ, PTPN22, STAT4 (IDIOPATHIC INFLAMMATORY MYOPATHY)
SYT11, MSTO1, ABO, THBS3, MTX1 (SERUM CANCER ANTIGEN 15.3 LEVELS)
RASGRF2, SLCO1A2, CDCP1, ERICH1, SLCO1B1 (STATIN-INDUCED MYOPATHY (SEVERE))
CEP85L, CDH13, FLT3, SH3RF3, FRMD4A (RAPID AUTOMISED NAMING OF DIGITS)
SERPINA1, HSD17B13, MTARC1, PNPLA3, TM6SF2 (CIRRHOSIS (MULTI-TRAIT ANALYSIS))
MDFIC, CD46, CADM2, MKI67, MGMT, FOXP2, ADK (DRUG EXPERIMENTATION MEASUREMENT)
SP2, GRB7, DPP4, EYA4, IKZF3 (ASTHMA WITH SEVERE EXACERBATIONS)
PRKCD, ANKIB1, SLC25A17, SFMBT1, RNF157, NFASC, AKAP9, DAXX (DISRUPTED CIRCADIAN RHYTHM (LOW RELATIVE AMPLITUDE OF REST-ACTIVITY CYCLES))
RFX7, STN1, GMDS, ASCC3, PSD3 (SUB-CORTICAL GREY MATTER VOLUME)
MAPK1, ADGRB3, BTBD16, GALNT1, SHC3 (SUPERIOR PARIETAL CORTEX VOLUME)
HAND2, NEURL1, PPFIA4, PRRX1, ZFHX3, PITX2 (EARLY ONSET ATRIAL FIBRILLATION)
LINGO1, STK32B, CTNNA3, PPARGC1A, SLC1A2 (ESSENTIAL TREMOR)
DEFB1, CNTN5, AHR, TMEM106B, GPR63, PLEKHH1 (PLASMA KYNURENINE LEVELS IN MDD)
MFAP3L, GUCY1A2, PKD1L1, CXCL1, TTC7B, TMEM132D, DUSP29, OR8A1 (ANXIETY DISORDER)
KCNB2, AXDND1, WDR7, RELN, SGCD, RFK, RAB38 (MS (AGE OF ONSET))
KCNJ3, SPATS2L, NR4A2, PAPSS2, NPSR1, DPY19L1 (LEISURE-TIME EXERCISE BEHAVIOUR)
TBC1D8, SPP2, RAP1A, OSBPL1A, DOK6, SCG2, TNFRSF11B, LRRC4C (OSTEOPOROSIS-RELATED PHENOTYPES)
PDE4B, VRK1, HLA-DRA, BCL11B, TXNRD2, HLA-DRB1, PNPLA5 (STAPHYLOCOCCUS AUREUS INFECTION)
PIEZO2, ZNF665, PCDH10, FREM2, PON2 (YU-ZHI CONSTITUTION TYPE IN T2D)
ZNF766, SYNJ2, NELL1, PLCXD2, MGAT5B (CANNABIS USE (INITIATION))
RARS2, CAPRIN1, SAMSN1, FCAMR, PIGR (CORONARY ATHEROSCLEROSIS (INCREASED N OF DISEASED VESSELS) (TRAFFIC EXPOSURE INTERACTION))
RGS12, HGFAC, CHRNA7, NOTCH2, DPH1, HGF (HEPATOCYTE GROWTH FACTOR LEVELS)
PDE1A, HLA-DPB1, SOX17, HLA-DPA1, DNAJC10 (PULMONARY ARTERIAL HYPERTENSION)
TSPAN10, TEAD1, OSMR, OCA2, GNB3 (CENTRAL RETINAL VEIN EQUIVALENT)
BCL11A, NPRL3, OR51I1, OR51L1, OR51I2 (SICKLE CELL ANEMIA (HAEMOLYSIS))
CFH, TNR, ARMS2, ATF7IP2, HTRA1 (DISEASE PROGRESSION TO CHOROIDAL NEOVASCULARIZATION FORM IN AGE-RELATED MACULAR DEGENERATION)
IL17F, MCM3, CSF1, JMY, HOMER1 (CRYPTOCOCCOSIS IN HIV INFECTION)
ARL17B, DCAF12L1, KANSL1, LRRC37A2, ARL17A, LRRC37A, STH, NSF (HANDEDNESS (RIGHT-HANDED VS. NON-RIGHT-HANDED))

Collection: GWAS Catalog 2025
